intermediate stratum of RtC
Mus musculus (genes given as human orthologs), Harmonizome dataset Allen Brain Atlas Adult Mouse Brain Tissue Gene Expression Profiles

Set type: tissue
Association: gene-tissue associations by differential expression of gene across tissues
Measurement: gene expression by in situ hybridization

High expression (210):
BMPER, PHETA2, GPX1, SERPINA7, OR6A2, LANCL3, GALNT5, FKBP10, HTRA4, CSRP1, SLC45A1, GLRX2, TSPAN2, MEGF11, CASP16P, CTRC, RAB31, SLC23A1, OR1J1, KCNS3, ERGIC2, ADCY10, LRRC38, SCIN, PCDHA1,
FIGN, LAMP2, GALNT6, OMD, FRMD8, EPO, PEAK1, PGM5, MEIOB, KHDC4, FREY1, TPGS2, CBX4, SLC16A8, SAMD5, ARHGAP23, OLIG1, CYP11A1, CRYBB3, WNT3A, PSTPIP2, GOLGA7, ACSL3, STARD9, CLIC4,
SDF2L1, IAH1, FHDC1, HCRT, SURF6, TEX56P, NR2F1, COCH, RAMP3, VEGFC, PHLPP1, UCN3, SECISBP2L, ASPA, BPGM, OAS2, CEL, C3orf18, H1-6, ISL1, ANKRD22, PPP1R14A, SLC44A1, LEF1, TAB3,
OPALIN, AZI2, ESRRG, TRIM65, CCDC175, TRMT10C, GRM3, CEND1, GJC1, WDR5, REPS2, ANKMY1, SEMA4D, TOP1, SYCE1, UBASH3B, FGD5, MIEF2, CHLSN, RASGRP4, ABHD12B, ERO1B, THEMIS, SOCS6, CDC6,
CCDC125, TDRD3, FRAT2, GAMT, SGK1, OR52B4, C19orf38, TAF7L, ICE2, DYNC1H1, GZMA, RRS1, APC, SOX10, SLC22A15, GBE1, PMCH, ODAPH, LAMA5, PPARD, CDC42EP2, GPR15, VWC2, SQSTM1, COX7A2,
LEMD2, IKZF2, WFDC5, DDAH1, TXN2, TUFM, FRYL, ZNF641, CLK3, EXTL3, MEFV, SEMA6A, ZNF385A, PLCH1, VANGL1, LRRD1, CRYAB, SYT6, ENPP6, IL7, GLIPR2, SNIP1, TM7SF2, MOBP, TAGAP,
SESN2, CD82, DESI1, ZFP91, UTP14C, MYO1D, TLN2, SOCS5, CREB5, ARHGAP24, DPT, SGK2, HAS1, NUP37, IL17RE, GPR82, FAM151B, SAP30BP, CCP110, OR10V1, PNLIPRP2, BRI3BP, CCDC60, FAM163A, PPARGC1A,
TNNT1, ATP8B2, EIF2A, ADARB2, CRYBG1, TRIM42, CTPS1, GNA12, TRIM59, TIPRL, EIF4G1, C11orf87, ARL5C, ZNF644, GEMIN6, TPRG1, CAPN5, TRDMT1, MCAT, GSN, KLHDC8A, GBP4, TBC1D22A, WIPI1, KCNIP1,
CFD, SCUBE2, ZNF189, IGFALS, MED29, RTKN, ACTRT3, SCFD2, H2AJ, ZFAT

Low expression (187):
TMEM117, SLC6A14, GTF2A2, KDM2B, SHQ1, DUOXA2, SLC25A43, LYPLAL1, PDCD1LG2, C11orf86, GARIN5A, PJVK, RNF40, TNFRSF11B, ALDH1L2, SFRP4, DET1, SLC22A12, NUFIP1, ZNF446, TRIB1, INHBE, P3H1, RHCG, ASB5,
DEGS2, GFPT2, C16orf96, PLA1A, MRGPRX2, SLC25A29, PRSS12, NUDCD2, PDIK1L, CXCR2, TESPA1, LEP, RNF144A, B3GALT4, STKLD1, CYP7A1, KLK3, SLC8B1, MPL, SHCBP1L, CPA1, UBL4A, A1CF, GEMIN4, MAP4K1,
PCDHB5, TRMT11, NAA15, FREM2, CDK5, TRAM2, FSCN3, GRM2, DENND3, ADAM18, TNNI3, LYSMD3, CLEC4A, SLC38A12, GBA1, PCBD2, CASP14, ACOT9, COG4, ZNF518A, BRICD5, DTD2, DTWD1, ZBTB24, LGSN,
PCDHGA2, ACTL7B, BPIFA2, RC3H1, RNF213, PGGHG, CLN3, WFIKKN1, PPP4R3B, RBM4B, ART5, MARCHF1, FUNDC1, GRXCR2, GCNT2, IGSF21, LAD1, HUNK, METTL18, ZNF583, RAD51AP1, HSPA14, TUBD1, CHD1, KDM4C,
KLHL31, PPP3R2, XTBD1, FGF19, SLC67A1, YTHDF2, VSIG1, ACKR4, NTRK3, SUSD4, HACD1, DPP4, ADAM33, PHF6, GSC2, SCGB3A1, KCNQ4, TAS2R41, THAP1, TNNI3K, CHTF18, SYN3, RTN4IP1, MATCAP1, AADAC,
ATG7, IFT54, HDAC10, SLC5A1, KRT36, ADAT2, OR52D1, CASP8AP2, PIN1, NAPRT, EXOSC1, TRIM10, PTRH2, ANKRD1, KLRB1, GC, STX19, RNPS1, CHMP6, SLC22A2, RNF212, LRRC69, ORAI1, FASTKD5, WDR27,
ERAS, HSD3B1, NR3C2, LEO1, MYSM1, RABL3, SLC25A24, SCP2, SLAMF6, ZNF394, CSRP3, PLA2G4A, TTC24, PELI2, TSHB, PRNP, BARX2, RWDD2B, MAPK12, FAM78B, CD96, PAX9, RIMS4, LZTFL1, NADK,
MTHFD1L, APOA2, UTP3, VPS26B, SF3A3, ARRDC2, DNASE1L1, SLC13A2, REM1, ROCK1, ARMCX5, SLA
